hereditary spastic paraplegia 74
Danio rerio, Alliance of Genome Resources disease annotations

A hereditary spastic paraplegia that has material basis in mutation in the IBA57 gene on chromosome 1q42.

Identifier: DOID:0110819
Synonyms: autosomal recessive spastic paraplegia 74; SPG74
Parent terms: is a autosomal recessive disease; is a hereditary spastic paraplegia
Evidence codes: IEA electronic annotation

Associated genes (1):
- iba57 (iron-sulfur cluster assembly factor IBA57): implicated via orthology, IEA based on IBA57 (Hsa)
